# ICD10:F2

Organism: Homo sapiens
Source: DISEASES (Jensen lab), knowledge channel; confidence from 1 to 5

Genes annotated directly: confidence 5, MedlinePlus (23):
- C4A (complement C4A (Chido/Rodgers blood group))
- NRXN1 (neurexin 1)
- ABCA13 (ATP binding cassette subfamily A member 13)
- RTN4R (reticulon 4 receptor)
- TOP3B (DNA topoisomerase III beta)
- DGCR2 (DiGeorge syndrome critical region gene 2)
- SYN2 (synapsin II)
- DGCR8 (DGCR8 microprocessor complex subunit)
- COMT (catechol-O-methyltransferase)
- AKT1 (AKT serine/threonine kinase 1)
- DRD2 (dopamine receptor D2)
- GABRA5 (gamma-aminobutyric acid type A receptor subunit alpha5)
- MIR137 (microRNA 137)
- NOS1AP (nitric oxide synthase 1 adaptor protein)
- YWHAE (tyrosine 3-monooxygenase/tryptophan 5-monooxygenase activation protein epsilon)
- GABRA4 (gamma-aminobutyric acid type A receptor subunit alpha4)
- GABRR1 (gamma-aminobutyric acid type A receptor subunit rho1)
- ZDHHC8 (zDHHC palmitoyltransferase 8)
- GABRR3 (gamma-aminobutyric acid type A receptor subunit rho3)
- ABCB7 (ATP binding cassette subfamily B member 7)
- OLIG2 (oligodendrocyte transcription factor 2)
- GABRB3 (gamma-aminobutyric acid type A receptor subunit beta3)
- GABRB1 (gamma-aminobutyric acid type A receptor subunit beta1)
